GO term: regulation of neuron apoptotic process
Species: Bos taurus
Database: Gene Ontology annotations
Description: Any process that modulates the occurrence or rate of cell death by apoptotic process in neurons.
Identifier: GO:0043523
Synonyms: regulation of apoptosis of neuronal cells; regulation of apoptosis of neurons; regulation of neuron programmed cell death; regulation of neuronal cell programmed cell death; regulation of programmed cell death of neuronal cells; regulation of programmed cell death, neurons
Parent terms: is a regulation of apoptotic process
Regulates: regulates neuron apoptotic process
Child terms with annotated genes: negative regulation of neuron apoptotic process (62); positive regulation of neuron apoptotic process (18); regulation of oxidative stress-induced neuron intrinsic apoptotic signaling pathway (8); regulation of motor neuron apoptotic process (3)
Aspect: biological process
Evidence codes: IBA biological aspect of ancestor; IEA electronic annotation; ISS sequence or structural similarity

Genes annotated directly (5):
- PARK7 (Parkinsonism associated deglycase): involved in, ISS; IEA
- EGLN1 (egl-9 family hypoxia inducible factor 1): involved in, IBA
- FAIM2 (Fas apoptotic inhibitory molecule 2): involved in, IEA; ISS
- SIGMAR1 (sigma non-opioid intracellular receptor 1): involved in, ISS; IBA; IEA
- TRIM2 (tripartite motif containing 2): involved in, IEA; ISS

Genes annotated directly: involved in, IEA (4):
- BAX (BCL2 associated X, apoptosis regulator)
- AKT1S1 (AKT1 substrate 1)
- KIF14 (kinesin family member 14)
- NAE1 (NEDD8 activating enzyme E1 subunit 1)

Further genes annotated to more specific terms (75):
- IL27RA (interleukin 27 receptor subunit alpha)
- ATF4 (activating transcription factor 4)
- CDK5 (cyclin dependent kinase 5)
- FGF20 (fibroblast growth factor 20)
- CHL1 (cell adhesion molecule L1 like)
- RASA1 (RAS p21 protein activator 1)
- RETREG1 (reticulophagy regulator 1)
- AGAP2 (ArfGAP with GTPase domain, ankyrin repeat and PH domain 2)
- EN1 (engrailed homeobox 1)
- VPS54 (VPS54 subunit of GARP complex)
- CASP6 (caspase 6)
- F2R (coagulation factor II thrombin receptor)
- NTF4 (neurotrophin 4)
- PRKCG (protein kinase C gamma)
- TMBIM4 (transmembrane BAX inhibitor motif containing 4)
- WFS1 (wolframin ER transmembrane glycoprotein)
- BBC3 (BCL2 binding component 3)
- NPPC (natriuretic peptide C)
- PPT1 (palmitoyl-protein thioesterase 1)
- NGF (nerve growth factor)
- CNTF (ciliary neurotrophic factor)
- GRINA (glutamate ionotropic receptor NMDA type subunit associated protein 1)
- GDNF (glial cell derived neurotrophic factor)
- STAT3 (signal transducer and activator of transcription 3)
- IL27 (interleukin 27)
- TOX3 (TOX high mobility group box family member 3)
- PLA2G3 (phospholipase A2 group III)
- EN2 (engrailed homeobox 2)
- ZPR1 (ZPR1 zinc finger)
- IL10 (interleukin 10)
- HIF1A (hypoxia inducible factor 1 subunit alpha)
- CITED1 (Cbp/p300 interacting transactivator with Glu/Asp rich carboxy-terminal domain 1)
- FOXB1 (forkhead box B1)
- SIX1 (SIX homeobox 1)
- CASP9 (caspase 9)
- NEFL (neurofilament light chain)
- SOD1 (superoxide dismutase 1)
- TGFB2 (transforming growth factor beta 2)
- KDR (kinase insert domain receptor)
- MEF2C (myocyte enhancer factor 2C)
- NRBP2 (nuclear receptor binding protein 2)
- POU4F1 (POU class 4 homeobox 1)
- SEMA3E (semaphorin 3E)
- MT3 (metallothionein 3)
- PRKCI (protein kinase C iota)
- FBXW7 (F-box and WD repeat domain containing 7)
- SLC1A1 (solute carrier family 1 member 1)
- BDNF (brain derived neurotrophic factor)
- PRKN (parkin RBR E3 ubiquitin protein ligase)
- CCL2 (chemokine (C-C motif) ligand 2)
- MAG (myelin associated glycoprotein)
- PPARGC1A (PPARG coactivator 1 alpha)
- CCL3 (chemokine (C-C motif) ligand 3)
- NTRK1 (neurotrophic receptor tyrosine kinase 1)
- SIX4 (SIX homeobox 4)
- RILPL1 (Rab interacting lysosomal protein like 1)
- CRLF1 (cytokine receptor like factor 1)
- CASP3 (caspase 3)
- FOXO3 (forkhead box O3)
- PYCR1 (pyrroline-5-carboxylate reductase 1)
- AKT1 (AKT serine/threonine kinase 1)
- CASP4 (caspase 4, apoptosis-related cysteine peptidase)
- GSK3A (glycogen synthase kinase 3 alpha)
- VSTM2L (V-set and transmembrane domain containing 2 like)
- IL6ST (interleukin 6 cytokine family signal transducer)
- NTF3 (neurotrophin 3)
- PLXND1 (plexin D1)
- WNT1 (Wnt family member 1)
- NDNF (neuron derived neurotrophic factor)
- UNC5B (unc-5 netrin receptor B)
- FZD9 (frizzled class receptor 9)
- CDK5R1 (cyclin dependent kinase 5 regulatory subunit 1)
- DDIT3 (DNA damage inducible transcript 3)
- CASP14 (caspase 14)
- GRN (granulin precursor)
